SKIC3 (Homo sapiens): relations recorded in curated interaction databases

SKIC3 interacts with ABCE1 (BioGRID) [PMID 25659154]; AKAP1 (BioGRID) [PMID 34079125]; ANPEP (BioGRID) [PMID 34709727]; AP1B1 (BioGRID) [PMID 26344197]; BAP1 (BioGRID) [PMID 35446349]; BCL2L14 (IntAct/BioGRID) [PMID 30833792]; BRD1 (BioGRID) [PMID 31753913]; BSG (BioGRID) [PMID 33961781]; C9orf78 (BioGRID) [PMID 35241646]; CAPRIN1 (BioGRID) [PMID 35271311]; CAPZB (BioGRID) [PMID 35271311]; CCDC8 (BioGRID) [PMID 24711643]; CCNF (BioGRID) [PMID 36114006]; CDC73 (BioGRID) [PMID 24981860]; CDHR4 (BioGRID) [PMID 33961781]; CEP162 (IntAct/BioGRID) [PMID 26638075]; CGAS (BioGRID) [PMID 30471916]; CHORDC1 (BioGRID) [PMID 26344197]; CLEC16A (BioGRID) [PMID 36538041]; CRYL1 (IntAct/BioGRID) [PMID 28514442]; CUL3 (IntAct/BioGRID) [PMID 21145461, 35563538]; DHDH (BioGRID) [PMID 33961781]; DNAJC7 (BioGRID) [PMID 33957083]; DRG1 (BioGRID) [PMID 35271311]; DUSP10 (BioGRID) [PMID 28675297].
SKIC3 interacts with DUSP2 (BioGRID) [PMID 28675297]; DUSP7 (BioGRID) [PMID 28675297]; DYRK1A (BioGRID) [PMID 30773093]; EEF1AKMT3 (BioGRID) [PMID 33961781]; EGFR (BioGRID) [PMID 24797263]; ESR1 (IntAct/BioGRID) [PMID 31527615]; ESR2 (BioGRID) [PMID 29509190]; EXOSC4 (BioGRID) [PMID 26344197]; FERMT1 (BioGRID) [PMID 26344197]; FKBP5 (BioGRID) [PMID 35271311]; FKBP8 (BioGRID) [PMID 35271311]; FMR1 (IntAct) [PMID 32525608]; G3BP2 (BioGRID) [PMID 35271311]; GPR182 (BioGRID) [PMID 33961781]; GPR45 (BioGRID) [PMID 33961781]; H1-4 (BioGRID) [PMID 33961781]; H2BC9 (IntAct/BioGRID) [PMID 30021884]; HAX1 (BioGRID) [PMID 32877691]; HNF4A (BIND) [PMID 14988562]; HNRNPU (IntAct/BioGRID) [PMID 26496610]; HSCB (IntAct/BioGRID) [PMID 28380382]; IMMT (IntAct/BioGRID) [PMID 30021884]; IRF2 (IntAct/BioGRID) [PMID 30833792]; ITSN1 (BioGRID) [PMID 22939629]; LARS1 (BioGRID) [PMID 26344197].
SKIC3 interacts with LIN28A (BioGRID) [PMID 33961781]; LRRC59 (BioGRID) [PMID 32788342]; MFSD4A (BioGRID) [PMID 33961781]; MGARP (BioGRID) [PMID 33961781]; MSTO1 (BioGRID) [PMID 35831314]; MTCH2 (BioGRID) [PMID 32877691]; MYCN (BioGRID) [PMID 35013218]; NEURL4 (IntAct) [PMID 29426014]; NPM1 (IntAct/BioGRID) [PMID 26496610, 35271311]; NTRK1 (BioGRID) [PMID 25921289]; OGDH (IntAct/BioGRID) [PMID 30021884]; P2RY8 (BioGRID) [PMID 33961781]; PAF1 (IntAct/BioGRID) [PMID 16024656, 24981860]; PARP1 (BioGRID) [PMID 35013556]; PCNA (IntAct) [PMID 26030842]; PFDN1 (BioGRID) [PMID 24981860]; PFDN2 (BioGRID) [PMID 24981860]; PFDN4 (BioGRID) [PMID 24981860]; PFDN5 (BioGRID) [PMID 24981860]; PFDN6 (BioGRID) [PMID 24981860]; PHB1 (BioGRID) [PMID 27025967]; PHF5A (BioGRID) [PMID 24981860]; PLD6 (BioGRID) [PMID 35007762]; PLEKHA4 (BioGRID) [PMID 31091453]; PRKAG3 (IntAct/BioGRID) [PMID 32707033].
SKIC3 interacts with PSPC1 (BioGRID) [PMID 35271311]; RARA (BioGRID) [PMID 26496610, 35271311]; RPL10 (IntAct/BioGRID) [PMID 26496610]; RPS16 (BioGRID) [PMID 35271311]; SIRT7 (BioGRID) [PMID 22586326]; SKIC2 (IntAct/BioGRID) [PMID 16024656, 24981860, 26344197]; SKIC8 (IntAct/BioGRID) [PMID 16024656, 24981860, 33961781]; SMAD9 (IntAct/BioGRID) [PMID 15231748]; SNW1 (BioGRID) [PMID 26344197]; SRSF7 (BioGRID) [PMID 33961781]; STAU1 (BioGRID) [PMID 30948266]; TEK (IntAct/BioGRID) [PMID 35384245]; TES (BioGRID) [PMID 28378594]; TIPARP (BioGRID) [PMID 35439318]; TLN1 (BioGRID) [PMID 26344197]; TRIM33 (BioGRID) [PMID 31753913]; TRIM66 (BioGRID) [PMID 31753913]; TRIM67 (BioGRID) [PMID 36215168]; TRIP13 (BioGRID) [PMID 22939629]; TTC33 (BioGRID) [PMID 24981860]; VBP1 (BioGRID) [PMID 24981860]; VIRMA (BioGRID) [PMID 29507755]; WWP2 (BioGRID) [PMID 31048545]; ZNF746 (BioGRID) [PMID 25315684]; ZRANB1 (BioGRID) [PMID 35944360].
SKIC3 is in a complex with SKIC2 (IntAct/CORUM) [PMID 14681455, 16024656, 35120588]; SKIC8 (IntAct/CORUM) [PMID 14681455, 16024656, 35120588].